Organism: Aspergillus nidulans FGSC A4
Source: Gene Ontology annotations
Aspect: cellular component
Evidence codes: IBA biological aspect of ancestor; IEA electronic annotation

Genes annotated directly (2):
- ANIA_07030 (phosphatidylinositol-3-phosphate-binding protein BEM1): is active in, IBA; IEA
- prm1 (pheromone-regulated protein PRM1): is active in, IBA | located in, IEA

Genes annotated directly: located in, IEA (6):
- AN11010
- ANIA_01545 (protein phosphatase 2A regulatory subunit CDC55)
- ANIA_04085 (protein phosphatase 2A structural subunit TPD3)
- ANIA_05529 (serine/threonine protein kinase CBK1)
- hymA (Mo25 family protein hymA)
- ste20

Genes annotated directly: is active in, IBA (10):
- ANIA_02101 (protein migA)
- ANIA_02516 (amphiphysin)
- ANIA_03036 (protein figA)
- ANIA_03815 (protein spaA)
- ANIA_05592 (Rho family guanine nucleotide exchange factor CDC24)
- ANIA_07093 (protein figB)
- ANIA_07289 (twinfilin)
- ANIA_07760 (BAR and SH3 domain-containing protein)
- ANIA_08831 (amphiphysin-like protein RVS161)
- sepA

Genes annotated directly: is active in, IEA (6):
mipA, ANIA_05686, myoA, ANIA_11104, acnA, pfy1

Further genes annotated to more specific terms (1):
ANIA_06341

GO term: mating projection tip
The apex of the mating projection in unicellular fungi exposed to mating pheromone; site of polarized growth.
Identifier: GO:0043332
Parent terms: is a site of polarized growth; is a cell tip; part of mating projection
Child terms with annotated genes: mating projection actin fusion focus (2)
